Organism: Caenorhabditis elegans
Source: Gene Ontology annotations
Aspect: biological process
Evidence codes: IBA biological aspect of ancestor; IEA electronic annotation

Genes annotated directly (3):
- vps-41 (Vacuolar protein sorting-associated protein 41 homolog): involved in, IEA
- sand-1 (Vacuolar fusion protein MON1 homolog): involved in, IEA
- vps-8 (Vacuolar protein sorting-associated protein 8 central domain-containing protein;Vps8 domain-containing protein): involved in, IEA

Genes annotated directly: involved in, IBA (5):
- vps-15 (non-specific serine/threonine protein kinase)
- apd-3 (AP-3 complex subunit delta;AP-3 complex subunit delta domain-containing protein)
- mon-2 (Monensin-resistant homolog 2)
- vps-37 (VPS37 C-terminal domain-containing protein)
- CD4.11 (MAM domain-containing protein)

GO term: protein targeting to vacuole
The process of directing proteins towards the vacuole, usually using signals contained within the protein.
Identifier: GO:0006623
Synonyms: protein vacuolar targeting; protein-vacuolar targeting; protein-vacuole targeting; vacuolar protein sorting
Parent terms: is a protein targeting; is a intracellular protein transport; is a vacuolar transport; is a protein localization to vacuole; is a establishment of protein localization to vacuole
